NAXD (Homo sapiens): relations recorded in curated interaction databases

NAXD interacts with AGL (BioGRID) [PMID 26344197]; BCL6 (IntAct/BioGRID) [PMID 28514442]; CANX (BioGRID) [PMID 33961781]; CDIPT (BioGRID) [PMID 33961781]; CDK2 (IntAct/BioGRID) [PMID 26496610]; CLGN (BioGRID) [PMID 33961781]; CLN6 (BioGRID) [PMID 33961781]; CYB5D2 (IntAct/BioGRID) [PMID 28514442, 33961781]; DCAF7 (BioGRID) [PMID 33961781]; DDX19B (BioGRID) [PMID 33961781]; EIF1AD (BioGRID) [PMID 33961781]; ENO1 (BioGRID) [PMID 22658674]; FAM111A (BioGRID) [PMID 33961781]; FGL1 (IntAct/BioGRID) [PMID 26186194, 28514442, 33961781]; GRHPR (BioGRID) [PMID 26344197]; HLA-A (IntAct/BioGRID) [PMID 28514442]; HLA-DRB3 (BioGRID) [PMID 33961781]; HNRNPL (BioGRID) [PMID 28611215]; HSPA5 (BioGRID) [PMID 33961781]; ICAM1 (BioGRID) [PMID 33961781]; ICAM5 (BioGRID) [PMID 33961781]; IGF1R (BioGRID) [PMID 33961781]; INSR (BioGRID) [PMID 33961781]; KDELR3 (IntAct/BioGRID) [PMID 28514442]; KDR (IntAct/BioGRID) [PMID 26496610].
NAXD interacts with KRT31 (IntAct/BioGRID) [PMID 25416956]; KRT34 (IntAct/BioGRID) [PMID 32296183]; KRTAP1-3 (IntAct/BioGRID) [PMID 32296183]; KRTAP10-3 (BioGRID) [PMID 25416956]; KRTAP10-6 (IntAct/BioGRID) [PMID 32296183]; KRTAP10-7 (IntAct/BioGRID) [PMID 25416956, 32296183]; KRTAP10-8 (IntAct/BioGRID) [PMID 25416956, 32296183]; KRTAP10-9 (IntAct/BioGRID) [PMID 25416956]; KRTAP5-9 (IntAct/BioGRID) [PMID 25416956]; LINGO2 (IntAct/BioGRID) [PMID 28514442, 33961781]; MKLN1 (IntAct/BioGRID) [PMID 28514442]; MOV10 (BioGRID) [PMID 22658674]; MTAP (BioGRID) [PMID 26344197]; NANS (BioGRID) [PMID 26344197]; NEBL (IntAct/BioGRID) [PMID 28514442]; NFXL1 (BioGRID) [PMID 33961781]; NOMO1 (BioGRID) [PMID 33961781]; NOTCH2NLA (IntAct/BioGRID) [PMID 25416956]; NXF1 (BioGRID) [PMID 22658674]; PACC1 (BioGRID) [PMID 33961781]; PHEX (IntAct/BioGRID) [PMID 28514442, 33961781]; POMGNT1 (BioGRID) [PMID 33961781]; PON2 (BioGRID) [PMID 33961781]; PPT2 (IntAct/BioGRID) [PMID 28514442]; PRDX2 (BioGRID) [PMID 26344197].
NAXD interacts with QNG1 (BioGRID) [PMID 26344197]; RAB38 (BioGRID) [PMID 33961781]; SGTA (IntAct/BioGRID) [PMID 21516116, 25416956, 32296183]; SGTB (IntAct/BioGRID) [PMID 32296183]; SLC25A30 (IntAct/BioGRID) [PMID 28514442, 33961781]; STX17 (BioGRID) [PMID 33961781]; TAGLN2 (BioGRID) [PMID 26344197]; TMEM209 (BioGRID) [PMID 33961781]; TRIM67 (BioGRID) [PMID 36215168]; UBE2C (BioGRID) [PMID 26344197]; UBQLN1 (IntAct/BioGRID) [PMID 25416956]; UBQLN2 (IntAct/BioGRID) [PMID 32296183]; ZNF311 (BioGRID) [PMID 33961781].